Organism: Homo sapiens
Source: CellMarker 2.0
Tissue: Oviduct
Condition: normal

Marker genes (20):
- ABCG2 (ATP binding cassette subfamily G member 2 (JR blood group)): experiment (PMID 23460308)
- PTPRC (protein tyrosine phosphatase receptor type C): reported as CD45; experiment (PMID 23460308)
- POU5F1 (POU class 5 homeobox 1): reported as OCT4; experiment (PMID 23460308)
- CD34 (CD34 molecule): experiment (PMID 23460308)
- ITGA4 (integrin subunit alpha 4): experiment (PMID 23460308)
- ICAM1 (intercellular adhesion molecule 1): reported as CD54; experiment (PMID 23460308)
- THY1 (Thy-1 cell surface antigen): reported as CD90; experiment (PMID 23460308)
- ITGB1 (integrin subunit beta 1): reported as CD29; experiment (PMID 23460308)
- CD44 (CD44 molecule (IN blood group)): experiment (PMID 23460308)
- SSEA-4: experiment (PMID 23460308)
- PECAM1 (platelet and endothelial cell adhesion molecule 1): reported as CD31; experiment (PMID 23460308)
- MCAM (melanoma cell adhesion molecule): reported as CD146; experiment (PMID 23460308)
- KIT (KIT proto-oncogene, receptor tyrosine kinase): reported as CD117; experiment (PMID 23460308)
- PDGFRB (platelet derived growth factor receptor beta): experiment (PMID 23460308)
- VCAM1 (vascular cell adhesion molecule 1): reported as CD106; experiment (PMID 23460308)
- PROM1 (prominin 1): reported as CD133; experiment (PMID 23460308)
- ENG (endoglin): experiment (PMID 23460308)
- SOX2 (SRY-box transcription factor 2): experiment (PMID 23460308)
- ALCAM (activated leukocyte cell adhesion molecule): reported as CD166; experiment (PMID 23460308)
- NT5E (5'-nucleotidase ecto): reported as CD73; experiment (PMID 23460308)

Cell type: Oviduct-derived stem cell, Oviduct
Cell Ontology: CL:0000034
Papers: Prospective biomarkers of stem cells of human endometrium and fallopian tube compared with bone marrow. Cell and tissue research 2013 (PMID 23460308)
